Gene list: COPI vesicle coat (GO:0030126)
Species: Caenorhabditis elegans
Database: WormEnrichr library Coexpression Predicted GO Cellular Component 2018
Set type: genes predicted for the term from their co-expression with genes already linked to it

Genes (160):
cdh-10, kat-1, vab-19, rpl-7, mdh-1, haf-9, cpt-2, gldc-1, Y54E2A.4, R06F6.8, cct-8, arp-1, srf-3, rol-6, lec-1, cul-3, dap-3, sec-16A.1, chc-1, tat-5, sec-31, cra-1, nep-22, cct-7, lon-3,
act-1, srpa-72, gcy-12, atad-3, bckd-1B, mrpl-46, grh-1, tsn-1, rpl-3, adk-1, mrpl-45, aco-2, copd-1, pan-1, unc-54, rpl-19, rplp-0, rpsa-1, dapk-1, rfgp-2, rab-1, men-1, rps-3, lev-11, hsp-60,
abcf-3, pst-1, ptc-3, haf-4, gas-1, tufm-2, pyc-1, mars-1, K04C2.2, hpo-29, rack-1, nsun-2, unc-116, rpl-9, zyg-8, dpy-5, rpl-4, atp-1, set-27, cdc-48.2, sec-23, C18B2.5, ivd-1, etfa-1, copa-1,
cct-3, agef-1, larp-1, sqt-1, atn-1, copb-1, tpst-1, fce-1, sqd-1, pph-5, hsp-4, tba-4, fars-1, pdhb-1, myrf-1, tpi-1, rps-5, gcst-1, pgm-2, rps-4, rpn-1, tufm-1, F44E7.4, ile-1, pab-1,
pgm-1, erfa-1, gmps-1, laf-1, hsp-1, spg-7, haf-6, cct-6, uso-1, clh-5, Y38F2AR.12, cnt-1, F46B6.6, dpy-13, rps-11, copg-1, rpl-18, rme-8, maph-1.1, pad-1, nol-6, pcp-3, Y37E3.17, ahcy-1, vbh-1,
tfg-1, gcn-1, vha-6, lin-42, ctsa-2, nep-17, mrps-15, smd-1, cpr-5, K02G10.5, smp-2, epg-3, alp-1, cox-15, ctsa-3.1, coq-8, rps-3A, Y16B4A.2, sca-1, hsp-6, copb-2, eif-3.H, nuo-5, mua-3, ech-5,
ogdh-1, vha-11, rde-12, unc-60, cand-1, elo-3, rpl-6, blmp-1, mppa-1, gbf-1
